Organism: Homo sapiens
Source: miEAA, GO Annotations indirect mature

microRNAs (26):
- hsa-miR-122-5p
- hsa-miR-1304-3p
- hsa-miR-143-5p
- hsa-miR-149-5p
- hsa-miR-216a-5p
- hsa-miR-216b-5p
- hsa-miR-296-3p
- hsa-miR-3135b
- hsa-miR-3145-5p
- hsa-miR-3187-3p
- hsa-miR-3652
- hsa-miR-4430
- hsa-miR-4435
- hsa-miR-4755-3p
- hsa-miR-504-3p
- hsa-miR-548s
- hsa-miR-5698
- hsa-miR-588
- hsa-miR-627-5p
- hsa-miR-6499-3p
- hsa-miR-6736-3p
- hsa-miR-6787-3p
- hsa-miR-6793-3p
- hsa-miR-6832-5p
- hsa-miR-8081
- hsa-miR-937-5p

microRNA set: methionine-R-sulfoxide reductase activity (GO:0070191)
